Gene set: DGKZ
Species: Homo sapiens
Database: Harmonizome dataset Pathway Commons Protein-Protein Interactions
Description: diacylglycerol kinase, zeta. The protein encoded by this gene belongs to the eukaryotic diacylglycerol kinase family. It may attenuate protein kinase C activity by regulating diacylglycerol levels in intracellular signaling cascade and signal transduction. Alternative splicing occurs at this locus and multiple transcript variants encoding distinct isoforms have been identified. [provided by RefSeq, Nov 2010] (NCBI Entrez Gene Database, 8525)
Link: http://www.ncbi.nlm.nih.gov/gene/8525
Set type: interacting protein
Association: protein-protein associations from low-throughput or high-throughput protein-protein interaction data
Measurement: association by data aggregation

Genes (416):
SRPK2, HSP90AA1, PPP2R1A, DGKH, GSN, UBA52, LMNB1, RPL35A, AP2A2, NUCLEOLIN, LRP11, STAU1, SRRM2, PRMT1, NPM1, CBX8, SCYL2, MAP2K7, WDR77, TRIM28, KTN1, NKTR, EEF1A2, RPL11, RPL30,
BMI1, RPL31, POTEKP, G3BP2, PDE4D, TUBB4B, DDX1, MEP1B, RBM10, RPL35, SPAG9, MCM3, SNTB1, SPTBN1, UBC, ARRB1, TUBB3, STK38L, YWHAG, MAPK8IP3, FBL, POLR1A, PLCB2, POLR1C, MOV10,
MYH10, CAPZA1, C1QBP, PCGF3, H2BC17, ROCK1, DHX15, KIF20B, EIF2AK4, FLNA, H1-1, IRS4, CKAP4, KRT74, CSNK2B, HNRNPD, H1-2, RBL2, KCTD3, RPL15, POLR1F, ANXA2, RNF2, HSPA9, SPIN3,
SNX27, RBL1, HRAS, HDAC2, RPL14, MPRIP, SPIN1, ARHGAP21, ARHGEF6, RPL7A, TRPV4, RPS3, PRMT5, NFIL3, RPN2, TMPO, EEF2, LIMA1, AFDN, MAP3K7, PIK3R2, HTATSF1, CSNK2A1, VPS35, SPTAN1,
IRF7, YWHAB, EFTUD2, HSPA8, PCGF5, BACH2, EPHA1, WEE1, HSPA7, H2AC21, RAB35, PTBP1, HNRNPC, NOLC1, FN3K, RPL26, SMC6, HSPA6, TUBA8, PABPC3, ARHGEF11, TUBB2A, EIF3I, MYZAP, ARHGAP9,
ARHGAP17, POLR1E, ACTA1, LTV1, CDK3, HDLBP, EEF1A1, HSP90AB1, PRP4K, PABPC4, YES1, KCNAB1, DNM1, RPS8, RPS7, POLR2E, CSNK1A1L, UBB, CCT6A, WDR26, SFPQ, RPA1, MOB1A, H2AX, ARR3,
IGF2BP2, CAPN1, HNRNPU, HSPA1B, PCGF6, SNRPD1, RPLP0, ITPR3, AP2B1, HNRNPA3, UBASH3A, RPL3, ACTB, DCD, RANBP9, RPS19, MYH9, USP24, CLNS1A, MAPK6, CFL1, RPS6, TPM4, HLF, PIK3CA,
ARHGEF12, NDUFS1, RPS13, CALM1, RPS17, KRI1, LRP1B, CAPZA2, P4HB, MAP2K4, CHUK, MYO1C, YTHDC2, JAK2, DGKG, KIF3A, MAP3K5, H2AC13, SNTG1, G3BP1, ZYX, BOLA2, SNTB2, PUM3, H3-3A,
ATR, AP3D1, MAP1B, TCOF1, ACTG2, KPNB1, RPL4, HSPA1L, PHKA2, RPL36, CAMK2D, YWHAQ, CHAMP1, PKM, S100A9, CLIC1, ACTBL2, DNAH3, NOP10, ZCCHC3, HNRNPA0, TUBB, ARRB2, PDCD11, HSPA5,
CTTN, CLTC, CPA1, ERH, POLR1G, UBR1, RGS3, POLR1B, ILF3, RAD17, KIF26A, STK38, H2BC1, STAT3, TMOD3, VCP, PTPRK, ITK, CPNE1, MAPK1, RB1, MARK1, TTN, CDK4, TUBA3C,
NAA10, ZFR, KRT18, RPS4X, ZNF717, DPY30, BSN, COPRS, PHC2, CUL5, MTIF2, ESCO2, VHL, CSN2, FASN, MYLK, STXBP5, SRC, DYNC1H1, YWHAH, NSUN2, CPNE8, SF3B1, LEO1, PPAN,
PAK5, RPLP2, RPL6, PPP2R5E, NAP1L1, PDX1, RANGAP1, SF3B2, RPL19, YWHAE, DGKE, GAK, INA, ATP5F1A, SERBP1, PLCG1, LIG3, SETD2, SF3B3, SNRPD2, SOCS1, UBR5, PPM1A, DMD, HNRNPA1,
MYL12B, RPL22, PPP1R12A, ZRANB2, PARD6A, HNRNPF, TUBB4A, KIF2C, NOP2, TSR1, CLTB, RPS3A, DHRS2, RPL18, TUBA1A, NBN, HNRNPR, XRCC6, DBN1, RPLP1, H1-10, MYH1, NOP56, HNRNPM, MAP3K14,
PRKCA, KRR1, H2AC4, PTCH2, INSL6, PCGF2, SOCS5, CLTA, RPL28, CTPS1, ILF2, RING1, RAB11FIP5, SDC3, STAT1, HNRNPH2, HNRNPK, TUBA4A, GTPBP4, H2BC3, YBX3, ARPC5, GAPDH, DIMT1, CNGA3,
LEPR, EIF4B, AP3B2, OGA, EPHB3, ALYREF, CDK7, PFKFB3, PCGF1, BCLAF1, SAG, YWHAZ, CDK13, THRAP3, XRCC5, SH3GL3, ARPC5L, ATP5F1B, MYOCD, CALD1, EP300, RPL7, SPINDOC, MYL6, IGF2BP1,
EPB41L3, TAB1, LRP4, RPL12, ARHGAP32, IGF2BP3, RAB1A, RASGRP1, AP2A1, PPIA, ACTC1, PABPC1, MAP3K1, RPS2, DDX3X, SNTA1, PIK3C2A, DKC1, NONO, DDX5, YBX1, LBR, PLA1A, HMGN5, H4C6,
PPM1B, CTNND1, APLP1, RACK1, ALK, CTNNA1, HNRNPH1, RPL21, SDHA, VIM, JAK3, ACACA, CENPF, SAT1, TUBA1C, PDLIM5
